Organism: Homo sapiens
Source: Rat Genome Database disease ontology annotations
Evidence codes: EXP inferred from experiment; IAGP association of genotype and phenotype; ISS sequence or structural similarity

Genes annotated directly (5):
- IL7R (interleukin 7 receptor): EXP from CTD; IAGP from ClinVar; IAGP from OMIM; 16 more
- RAG1 (recombination activating 1): IAGP from ClinVar PMID:24033266
- PTPRC (protein tyrosine phosphatase receptor type C): IAGP from ClinVar; IAGP from ClinVar PMID:10700239; IAGP from ClinVar PMID:17576681; 2 more
- CORO1A (coronin 1A): ISS from MouseDO
- JAK3 (Janus kinase 3): ISS from MouseDO

Disease: severe combined immunodeficiency 104
A severe combined immunodeficiency that is characterized by the onset of recurrent infections in early infancy and that has material basis in homozygous or compound heterozygous mutation in the interleukin-7 receptor gene (IL7R) on chromosome 5p13.
Identifier: DOID:0090014
Synonyms: autosomal recessive T cell-negative, B-cell negative, NK cell-positive SCID; autosomal recessive T cell-negative, B-cell positive, NK cell-positive SCID; IL-7R; IMD104; immunodeficiency 104; interleukin-7 receptor alpha deficiency
Parent terms: is a autosomal recessive disease; is a severe combined immunodeficiency
